Disease: Preauricular Tag, Isolated, Autosomal Dominant, 1
Species: Rattus norvegicus
Database: Rat Genome Database disease ontology annotations
Description: A preauricular tag is a small excrescence of skin that contains elastic cartilage most commonly located anterior to the tragus, although it can be located on different regions of the ear helix and/or face.
Identifier: DOID:9000629
Synonyms: accessory auricle; accessory tragus; preauricular appendage; PREAURICULAR SKIN TAG
Parent terms: is a auditory system disease; is a skin tag
Evidence codes: ISO sequence orthology

Genes annotated directly (21):
- Ankrd11 (ankyrin repeat domain 11): ISO from ClinVar PMID:25741868
- Cenpf (centromere protein F): ISO from ClinVar PMID:25741868
- Crebbp (CREB binding lysine acetyltransferase): ISO from ClinVar PMID:25741868
- Cyfip2 (cytoplasmic FMR1 interacting protein 2): ISO from ClinVar PMID:21107423
- Ep300 (EP300 lysine acetyltransferase): ISO from ClinVar PMID:25741868
- Fgfr3 (fibroblast growth factor receptor 3): ISO from ClinVar PMID:28492532
- Frrs1l (ferric-chelate reductase 1-like): ISO from ClinVar PMID:23056405
- H3f3a (H3.3 histone A): ISO from ClinVar PMID:25741868
- Kif1a (kinesin family member 1A): ISO from ClinVar PMID:25741868
- Lama5 (laminin subunit alpha 5): ISO from ClinVar PMID:25741868
- Map2k1 (mitogen activated protein kinase kinase 1): ISO from ClinVar PMID:25741868
- Ogt (O-linked N-acetylglucosamine (GlcNAc) transferase): ISO from ClinVar PMID:25741868
- Otoa (otoancorin): ISO from ClinVar PMID:28492532
- Prmt7 (protein arginine methyltransferase 7): ISO from ClinVar PMID:25741868
- Puf60 (poly-U binding splicing factor 60): ISO from ClinVar PMID:25741868
- Rbbp5 (RB binding protein 5, histone lysine methyltransferase complex subunit): ISO from ClinVar PMID:25741868
- Sall1 (spalt-like transcription factor 1): ISO from ClinVar PMID:10533063
- Samd9 (sterile alpha motif domain containing 9): ISO from ClinVar PMID:28492532
- Setd5 (SET domain containing 5): ISO from ClinVar PMID:25741868
- Ube3b (ubiquitin protein ligase E3B): ISO from ClinVar PMID:25741868
- Wbp11 (WW domain binding protein 11): ISO from ClinVar PMID:25741868

Genes annotated directly: ISO from ClinVar (4):
Zbtb20, Setd2, Kansl1, Chd8
